Organism: Homo sapiens
Source: miEAA, NPInter mature

microRNAs (4):
- hsa-miR-1249-3p
- hsa-miR-205-5p
- hsa-miR-485-3p
- hsa-miR-6884-5p

microRNA set: NONHSAG024320
